Malignant Head and Neck Neoplasm
Homo sapiens, Enrichr library DisGeNET

Set type: genes associated with a disease
Resource: https://www.disgenet.org

Genes (469):
ALDH2, RAD50, CSF2, MSH6, NLRP3, LINC01194, WEE1, NANS, BSG, XRCC1, IFNG, VIM, FOXE1, BAP1, CYP2C19, GLB1, GGT2P, SLC5A5, ALOX5, TBC1D9, ADAM17, FANCE, ABCB4, BCL2, P2RY2,
CXCL1, EPO, ABCB1, P2RX4, MTDH, PPIG, IRAK1, CASP3, RHOBTB1, RASSF1, CXCR4, MICA, XIAP, NDUFA13, HELQ, MLH1, PROS1, FANCG, GPX3, CYLD, FOSB, ADH1B, MTHFR, EPHX1, FOXH1,
CEP55, S100A4, STAT5A, NPC1, PLAU, CIB1, SLCO6A1, CXCR6, TNFSF10, LRIG1, CEACAM6, SLC23A2, P2RX6, DPYD, TYMP, FOS, ING3, COMMD3-BMI1, CDC73, SOAT1, SELP, SERPINB13, SOX9, ABCA4, NFKB1,
GDF15, FANCM, UGT1A7, CBLL2, CDH19, JAG1, HSPB3, ADH7, PIWIL1, SRC, SKP2, GSTM2, SCD, PTGS2, WRAP53, CISH, MIR149, P2RX2, GGTLC4P, PTPN13, ALDH1A1, CD40, MIR489, HSPB2, REL,
PIK3CD, TERC, PLAG1, SOCS3, HSP90AA1, PIWIL4, PTGER4, PTPRC, CASP8, TIMP2, CDKN1A, ERBB2, TP53, DOK1, GDNF, SLC22A3, EDNRB, SMN1, CDK2AP1, NEDD8, GPX1, MMP10, TNFRSF10B, MIR203A, ZNF331,
VDR, HSPD1, MMP1, MIR205, FANCC, MIR375, P2RY1, PIK3CA, MTMR11, CPOX, ADH1C, IGF2BP2, ACHE, GGTLC5P, VHL, PRKN, PECAM1, ADRA2B, GSTT1, SSTR4, CEBPA, ASAP1, RAD51, GGT1, RB1,
NR1H2, XRCC3, IGF1R, MMP2, FGFR1, ERCC6, AKR1A1, TRPC4, BBC3, ITGA6, NFE2L2, EGFR, GSTM3, ZEB2, MMP19, MIR363, CSNK2A1, CCNB1, IKBKB, EDNRA, KDR, SLPI, NEFL, MAPKAPK2, SMARCA1,
POU5F1, MYOF, CYP2R1, VHLL, AREG, LTB, HSPA5, IL10, PTEN, TWIST1, CTSB, ARHGAP24, JUND, ING4, MMP3, SHH, RARB, HPSE, MT-CO2, CCNA1, FANCD2, ITGB1, FGFR2, CDKN1B, ING1,
SULT1A1, COX8A, GCLC, PDK2, GALR1, MIR146A, SEMA6A, UROD, LIN28B, FCGR3A, RAB25, ADRA1A, ZFP36, IL4R, MAPK8, NPEPPS, CYGB, IL4, PIK3CG, CD247, CYP1A1, STAT6, TP53BP1, FASLG, TNFAIP2,
MMP14, POU2F1, APEX1, TIMP3, FANCB, EGF, KEAP1, CXCL12, NLRP2, FOXO3, LILRB1, MAP3K13, MIR196A2, TLR4, HPGDS, ARF6, ERCC1, MDM2, PPP1R2C, MYBBP1A, P2RX5, CYP39A1, ACVRL1, HRAS, TGM3,
ATM, STAT3, MDM4, BRIP1, IL18, P2RX3, TNS1, CXCL11, MAPK1, GSTP1, MMP9, MRE11, TNF, CD34, CHEK1, TAS2R13, MIR210, TXN, CXCL8, FHIT, HOXD10, VEGFA, CYBB, IGF2, UGT1A1,
BCL2L1, S100A7, HSPB1, FANCL, MYCBPAP, DNMT1, S100A2, PIK3CB, TGFA, FANCF, JUNB, P2RX1, SF3B1, TRPM7, CTCF, LOX, IL2, GALR2, YAP1, MMP7, BMI1, CYP1B1, MYD88, IL6, MINPP1,
MIR10B, ANO1, H2AX, SMAD4, HLA-A, NAT2, XRCC6, IL13, CASP9, MMP8, TCF21, IL13RA2, KCNH1, AR, LY6D, CYP2B6, RAD17, BCL2L11, PTX3, CCN2, GPR42, PSAT1, TSPAN31, TYMS, ERCC2,
AKT1, STAT5B, IGFBP7, IGF2R, PLK3, GABPA, EIF4E, ERCC4, APOBEC3B, MAPK3, GAL, PDLIM7, MGMT, CDH11, HP, MUTYH, SERPINB2, KLK3, RHBDF1, SMARCA4, TMC8, MIR499A, MIR196A1, CCND1, NBN,
TRBV20OR9-2, IGF1, HABP2, TP73, ADAMTS13, CDKN2A, AVP, FANCA, P2RX7, PTPRT, USP9X, ENO1, DKK1, JUN, PAX5, STAT1, STK11, HSP90B1, NOS2, GGTLC3, ERCC3, HIF1A, CYP2C9, CYP2E1, CLOCK,
APRT, NOTCH1, RITA1, MAL, KCNA3, ACKR3, MIR145, MIR21, FGFR4, IGFBP5, TACSTD2, NUAK1, PTK2B, SMN2, IFNA2, SERPINE1, ITGA3, RAC1, BIRC5, MIR125B1, DDIT3, RAD51C, MET, BRS3, PDE5A,
DICER1, GPR4, SMARCA2, GSTK1, SLC6A4, TRIP13, ROBO1, RUNX3, IQSEC1, MIRLET7D, PART1, MIR885, CYP2D6, MRC1, LPAR2, PPP1R1A, SEC14L2, MMP17, GRP, XPC, COPS5, MTOR, CTLA4, NAA25, ERBB3,
SPARC, MSH2, FADD, ADAM12, PAIP2, GSTM1, SH3BP4, DHFR, CHUK, CPVL, AURKB, ARID3B, DSG3, FAT1, RAD21, ZBTB32, OGG1, GSTA2, COX5A, BRCA2, CSF3, PTPRJ, ANXA2, MUL1, ALOX15B,
MCM7, CD44, DEK, AXL, HSPA4, BAX, FANCI, COL18A1, UGCG, PTPN11, RBL1, RBX1, HOXD11, PRAME, UGT1A6, ROS1, CD24, ASAH1, SLC12A9
